Organism: Mus musculus
Source: miEAA, GO Annotations indirect mature

microRNAs (115):
mmu-let-7b-5p, mmu-miR-106a-5p, mmu-miR-1195, mmu-miR-1199-5p, mmu-miR-124-3p, mmu-miR-125a-5p, mmu-miR-126a-3p, mmu-miR-133a-3p, mmu-miR-136-5p, mmu-miR-144-3p, mmu-miR-146a-5p, mmu-miR-148a-3p, mmu-miR-149-5p, mmu-miR-150-5p, mmu-miR-152-3p, mmu-miR-15a-5p, mmu-miR-16-5p, mmu-miR-17-3p, mmu-miR-17-5p, mmu-miR-181a-5p, mmu-miR-1894-5p, mmu-miR-18a-5p, mmu-miR-1969, mmu-miR-199a-5p, mmu-miR-19a-3p,
mmu-miR-19b-3p, mmu-miR-205-5p, mmu-miR-206-3p, mmu-miR-20a-5p, mmu-miR-20b-5p, mmu-miR-214-3p, mmu-miR-216a-5p, mmu-miR-217-5p, mmu-miR-21a-5p, mmu-miR-223-3p, mmu-miR-23a-5p, mmu-miR-26a-5p, mmu-miR-26b-5p, mmu-miR-27a-3p, mmu-miR-27b-3p, mmu-miR-297b-3p, mmu-miR-29b-3p, mmu-miR-29c-3p, mmu-miR-301a-3p, mmu-miR-301b-3p, mmu-miR-3065-5p, mmu-miR-3069-3p, mmu-miR-3076-5p, mmu-miR-3095-3p, mmu-miR-3099-3p,
mmu-miR-30e-5p, mmu-miR-324-3p, mmu-miR-329-3p, mmu-miR-335-3p, mmu-miR-340-5p, mmu-miR-344d-3p, mmu-miR-344e-3p, mmu-miR-3473a, mmu-miR-34b-5p, mmu-miR-362-3p, mmu-miR-365-3p, mmu-miR-369-3p, mmu-miR-370-3p, mmu-miR-374b-5p, mmu-miR-378a-3p, mmu-miR-381-3p, mmu-miR-409-3p, mmu-miR-410-3p, mmu-miR-425-5p, mmu-miR-466a-3p, mmu-miR-466d-3p, mmu-miR-466d-5p, mmu-miR-466e-3p, mmu-miR-466f-3p, mmu-miR-466f-5p,
mmu-miR-466h-5p, mmu-miR-466i-3p, mmu-miR-466i-5p, mmu-miR-466j, mmu-miR-466k, mmu-miR-466l-5p, mmu-miR-466m-3p, mmu-miR-466m-5p, mmu-miR-466n-3p, mmu-miR-466o-3p, mmu-miR-466q, mmu-miR-467f, mmu-miR-467g, mmu-miR-486a-5p, mmu-miR-493-3p, mmu-miR-494-3p, mmu-miR-499-5p, mmu-miR-5110, mmu-miR-539-3p, mmu-miR-568, mmu-miR-669b-5p, mmu-miR-669c-3p, mmu-miR-669f-3p, mmu-miR-669m-3p, mmu-miR-669m-5p,
mmu-miR-672-5p, mmu-miR-673-5p, mmu-miR-681, mmu-miR-687, mmu-miR-694, mmu-miR-696, mmu-miR-7042-3p, mmu-miR-709, mmu-miR-758-3p, mmu-miR-764-3p, mmu-miR-7b-5p, mmu-miR-872-5p, mmu-miR-876-5p, mmu-miR-9-5p, mmu-miR-93-5p

microRNA set: negative regulation of epithelial to mesenchymal transition (GO:0010719)
